Organism: Homo sapiens
Source: Alliance of Genome Resources disease annotations
Evidence codes: IAGP association of genotype and phenotype

Associated genes (1):
- ABCA7 (ATP binding cassette subfamily A member 7): implicated, IAGP

Disease: Alzheimer's disease 9
An Alzheimer's disease that has material basis in heterozygous mutation in the ABCA7 gene on chromosome 19p13.3.
Identifier: DOID:0111364
Synonyms: ABCA7-related condition; AD9; Alzheimer's disease 9, late onset; Alzheimer disease 9; Alzheimer disease 9, late-onset
Parent terms: is a autosomal dominant disease; is a Alzheimer's disease
